Renal ACHN BTO:0003846 ACHN NCI60
Homo sapiens, Enrichr library ProteomicsDB 2020

Set type: proteins with high abundance in a cell line or tissue by mass spectrometry
Resource: https://www.proteomicsdb.org/

Genes (238):
RILPL1, KIF3C, TRIM44, PRKAG2, TFPI2, CBFA2T2, CSPP1, SDSL, CNDP2, PPP1R9A, GNPDA2, CASP8, AHNAK, DOP1B, ICA1, SUMO2, PRKD1, RIN1, KIFC3, PLXNA2, TAX1BP3, RASAL2, PARD6B, FN1, SNX14,
SREBF2, ABL2, PHLDB1, DNM1, HOMER3, AKR1B1, HGD, TTC21B, MPRIP, GTF2H5, NDEL1, RAB3IP, AHNAK2, PTPN14, MANSC1, TRIP6, CCDC102A, EEA1, ZFP36L1, GFRA1, SYTL2, TPCN1, NNMT, S100A6, TOM1L1,
LATS1, PBLD, DYNC1LI2, GSTO1, BTD, TAGLN3, TNRC18, GALE, MOCOS, TMSB10, GAMT, IFT20, ITGB8, PHLDA3, ITFG2, RPP25L, CBX6, RBMS2, FCHO2, GNS, AHDC1, BCAR3, TBX3, TRERF1, FLCN,
RAB11FIP5, VPS29, VCAN, IFT27, MYL6, EPS8L2, FCER1G, UACA, RPS4X, ANK2, VPS35, DDX49, ENO3, LYST, KRT80, CINP, FABP3, MLF2, PHF21A, EPC1, ACTN4, TMEM102, PTPN13, TWSG1, YWHAG,
PSAT1, CLIP1, HS1BP3, PTER, VPS26A, SRI, SLFN11, RPL32, ALDH1A1, AMOTL2, GLRX3, WDFY1, DDAH1, HNRNPA1, SRGAP1, ANKRD35, IL18R1, CASZ1, ERC1, HKDC1, SCIN, FBXO11, EVI5, DHX32, FRMD6,
EPG5, ZBTB2, COBLL1, PNPO, TBL1X, OGFRL1, ARHGAP39, LACTB2, GPS2, CAPG, DNAJC12, IFT81, MATN2, ACLY, RPL26, ADAT1, AJUBA, DVL2, RGL2, FHL2, RUFY2, TBC1D2, PRTFDC1, LDHB, TFPI,
LARP6, TNRC6C, PHLDB2, ZNF385A, PEBP1, CRIP2, HMGN5, TWF1, SYNPO, PARP4, USP40, ALS2, ARHGAP29, SIK2, HSPA12A, SCRN3, LPIN1, POLL, TRUB1, POLI, REST, ATXN1L, GNPDA1, BARD1, AMDHD2,
HDGF, SENP6, CORO1C, SHMT1, PTGES3, LMTK2, UROS, DTX2, KDM6A, CIT, PNMA2, MSRB3, MVP, ZNF644, VAT1, MYO1B, USP5, SEPTIN10, CUTA, WASF1, AFAP1L2, CYRIA, RFXANK, PDAP1, POLR1H,
NUTF2, PCBD1, AARS1, STARD13, MICAL3, EML1, PGAM1, PLCB4, FOXP1, PAWR, WWC1, ANXA5, OGFOD2, FAAP100, PTMS, KBTBD2, CGNL1, AS3MT, MPDZ, PPME1, FBXO21, GTF2IRD1, HNF1B, UPP1, RASA1,
MDK, PCGF5, RBKS, RASAL1, WDSUB1, ATP6V0D2, BCOR, SEPTIN2, PTPRF, FMNL2, SORBS3, KLHL36, SEMA3C
